Phenotype: absent strial marginal cells
Species: Mus musculus
Database: Mouse Genome Informatics, Mammalian Phenotype annotations of single-gene genotypes
Description: absence or loss of the polarized columnar cells of epithelial origin which cover the lateral surface of the cochlear duct, secrete potassium ions and form a continuous sheet in contact with the endolymph
Identifier: MP:0004758
Parent terms: is a abnormal strial marginal cell morphology

Genes whose perturbation gives this phenotype (2):
- Ndp (Norrie disease (pseudoglioma) (human)): Ndp<tm1Wbrg>/Y PMID:12040033
- Tbx1 (T-box 1): Tbx1<nmf219>/Tbx1<nmf219> PMID:31550482
